abnormal gonial bone morphology
Mus musculus, Mouse Genome Informatics, Mammalian Phenotype annotations of single-gene genotypes

any structural anomaly of the investing bone that lies on the surface of the malleus

Identifier: MP:0008380
Synonyms: abnormal gonium
Parent terms: is a abnormal malleus morphology
Child terms with annotated genes: absent gonial bone (7); enlarged gonial bone (2); small gonial bone (6)

Genes whose perturbation gives this phenotype (6):
- Foxc2 (forkhead box C2): Foxc2<tm1Blh>/Foxc2<tm1Blh> PMID:9106663
- Dlx5 (distal-less homeobox 5): Dlx5<tm1Levi>/Dlx5<tm1Levi> PMID:10433909
- Dlx6 (distal-less homeobox 6): Dlx6<tm1Jlr>/Dlx6<tm1Jlr> PMID:18697905
- Hoxa2 (homeobox A2): Hoxa2<tm1Ipc>/Hoxa2<tm1Ipc> PMID:16221728; Hoxa2<tm1Grid>/Hoxa2<tm1Grid> PMID:11578867
- Ednra (endothelin receptor type A): Ednra<tm6(Edn1)Hku>/Ednra<+> PMID:19017795; Ednra<tm7(Hand2)Hku>/Ednra<+> PMID:19017795
- Gata3 (GATA binding protein 3): Gata3<tm1Gsv>/Gata3<tm1Gsv> PMID:34383890

Further genes annotated to more specific terms (8):
- Tshz1 (teashirt zinc finger family member 1)
- Fgfr1 (fibroblast growth factor receptor 1)
- Gas1 (growth arrest specific 1)
- Prrx1 (paired related homeobox 1)
- Tbx1 (T-box 1)
- Nkx3-2 (NK3 homeobox 2)
- Pitx1 (paired-like homeodomain transcription factor 1)
- Hmx1 (H6 homeobox 1)
